# mitotic DNA damage checkpoint signaling

Organism: Danio rerio
Source: Gene Ontology annotations
Aspect: biological process
Evidence codes: IBA biological aspect of ancestor

A signal transduction process involved in mitotic DNA damage checkpoint.

Genes annotated directly (1):
- chek2 (checkpoint kinase 2): involved in, IBA

Further genes annotated to more specific terms (16):
abraxas1, babam1, babam2, ccnd1, chek1, dtl, mre11a, mrnip, mus81, nbn, rad17, rad9a, ticrr, tipin, topbp1, waca

Identifier: GO:0044773
Synonyms: intracellular signaling cascade involved in mitotic DNA damage checkpoint; mitotic DNA damage checkpoint; signal transduction involved in mitotic DNA damage checkpoint
Parent terms: is a DNA damage checkpoint signaling; is a mitotic DNA integrity checkpoint signaling
Child terms with annotated genes: mitotic G2 DNA damage checkpoint signaling (10); mitotic G1 DNA damage checkpoint signaling (2); mitotic intra-S DNA damage checkpoint signaling (5)
